Organism: Homo sapiens
Source: DisGeNET, all sources
Class: Disease or Syndrome

Score below 0.1, mostly text-mined (14):
- CPB2 (carboxypeptidase B2)
- CPE (carboxypeptidase E)
- CRHR2 (corticotropin releasing hormone receptor 2)
- GLB1 (galactosidase beta 1)
- LCT (lactase)
- MBL2 (mannose binding lectin 2)
- CCL2 (C-C motif chemokine ligand 2)
- UQCRFS1 (ubiquinol-cytochrome c reductase, Rieske iron-sulfur polypeptide 1)
- RIPK1 (receptor interacting serine/threonine kinase 1)
- RALBP1 (ralA binding protein 1)
- RIPK3 (receptor interacting serine/threonine kinase 3)
- MPRIP (myosin phosphatase Rho interacting protein)
- MBL3P (mannose-binding lectin family member 3, pseudogene)
- MLKL (mixed lineage kinase domain like pseudokinase)

Disease: Antibiotic-associated diarrhea
UMLS: C0578159
